Set: GOBP_FOREBRAIN_DEVELOPMENT
Species: Homo sapiens
Database: MSigDB 2026.2.Hs, GO biological process
Description: forebrain development
Exact source: GO:0030900

Members (251):
ADAT2, ADAT3, ADGRG1, AGTPBP1, AKIRIN2, AKNA, ALDH1A2, APLP1, AQP1, ARHGAP11B, ARL13B, ASCL1, ATIC, ATP1A2, ATP1B2, ATP2B4, ATP7A, AVPR1A, AVPR2, B2M, BBS2, BBS4, BLOC1S2, BLOC1S6, BMP2,
BMP4, BNIP3, BTBD3, C12orf57, C21orf91, CASP3, CCDC85C, CDH1, CDK5R1, CDK6, CFL1, CHD5, CHRNB2, CNTNAP2, COL3A1, CSF1R, CSNK2A2, CTNNB1, CXCL12, DAB1, DAB2IP, DCT, DISC1, DIXDC1, DLC1,
DMD, DNAJB1, DOCK7, DRAXIN, DRD1, DRD2, EFHC1, EFNA2, EIF2B5, EOMES, EPHA5, EPHB2, EPHB3, ERBB4, EZH1, EZH2, FAT4, FEZ1, FEZF1, FEZF2, FGF13, FGF8, FGFR2, FLNA, FOS,
FOXB1, FOXP1, FOXP2, FUT1, FXR1, FXR2, GART, GHRH, GLI2, GPR161, GRIA1, GRIN3A, GSK3B, GSX2, HAP1, HES1, HES5, HESX1, HOOK3, HTR5A, HTR6, ID2, INHBA, INHBB, ITGAM,
KCNA1, KCNA2, KCNC1, KCNC2, KDM2B, KDM6B, KIF14, KIF26A, KIRREL3, LAMB1, LHX1, LHX6, LHX8, LPAR1, LRP8, LRRK2, MBOAT7, MCPH1, MDK, METTL14, METTL3, MFSD2A, MGARP, MKKS, NARS1,
NCAPG2, NCOA1, NDE1, NDEL1, NDNF, NEFL, NEUROD1, NEUROG1, NEUROG2, NEUROG3, NF1, NFIB, NKX2-1, NKX2-6, NOG, NOTCH2NLA, NOTCH2NLB, NOTCH2NLC, NPY, NR0B1, NRGN, NRP1, NRP2, NSUN5, NTRK2,
NUMB, NUMBL, OGDH, OPHN1, OTX2, P2RY12, PAFAH1B1, PALS1, PAX4, PAX6, PCDH9, PCM1, PEX13, PHACTR1, PHLPP2, PITX2, PLCB1, PLXNA1, PLXNA3, PLXNA4, POU1F1, PPP1R9B, PRDM13, PROP1, PROX1,
PTCHD1, PTEN, RAB3GAP1, RAC1, RAPGEF2, RARA, RELN, ROBO1, ROBO2, RTN4, RTN4R, RTN4RL1, RTN4RL2, RYK, SALL1, SALL3, SCN5A, SCT, SCYL2, SEMA3A, SEMA3D, SEMA3E, SEMA3G, SEMA5A, SEMA6B,
SHANK3, SHH, SIN3A, SIX3, SKI, SLC2A1, SLC32A1, SLC38A2, SLC8A3, SLIT1, SLIT2, SMC2, SMC4, SMO, SOCS7, SOX2, SOX3, SRD5A1, SRD5A2, SRGAP2, SRGAP2C, SSTR1, STIL, SUN1, SUN2,
SZT2, TBR1, TMEM108, TMEM14B, TOX, TRAPPC9, TSKU, TUBA1A, TUBB2A, TYRO3, TYROBP, UQCRQ, VAX2, WDR62, WNT2B, WNT3A, WNT5A, WNT7A, WNT7B, XAB2, XRN2, ZDHHC16, ZIC1, ZIC3, ZMIZ1,
ZSWIM6
